Disease: Diabetic Amyotrophy
Species: Homo sapiens
Database: DisGeNET, all sources
UMLS: C0271685
Class: Disease or Syndrome

Score 0.3 or more (14):
CASP3, CAT, CHRM2, GRM5, HGF, INSR, LEPR, MME, MMP2, MMP9, NTF3, SGK1, TGFB1, TLR4
